Relations of Homo sapiens LMNA in curated interaction databases, through Pathway Commons (part 1 of 2)

LMNA interacts with ABCA9 (BioGRID) [PMID 24623722]; ABCE1 (BioGRID) [PMID 25659154]; ABLIM2 (IntAct) [PMID 32814053]; ACAD11 (IntAct/BioGRID) [PMID 29568061]; ACADVL (HPRD) [PMID 16212417]; ACE (BioGRID) [PMID 22412018]; ACE2 (BioGRID) [PMID 36057605]; ACIN1 (BioGRID) [PMID 25948554]; ACLY (BioGRID) [PMID 35831314]; ACO2 (BioGRID) [PMID 27684187]; ACOT7 (BioGRID) [PMID 24623722]; ACSL3 (IntAct/BioGRID) [PMID 29568061]; ACTB (BioGRID/HPRD) [PMID 9563518, 16212417, 30419336, 35831314]; ACTG1 (HPRD) [PMID 16212417]; ACTG2 (HPRD) [PMID 16212417]; ACTN4 (HPRD) [PMID 16212417]; ADAM33 (BioGRID) [PMID 24623722]; ADARB1 (BioGRID) [PMID 32433965]; ADD1 (BioGRID) [PMID 35831314]; ADGRE2 (BioGRID) [PMID 24623722]; ADGRG7 (BioGRID) [PMID 24623722]; ADPGK (BioGRID) [PMID 32344865]; AGR2 (BioGRID) [PMID 30575818]; AGTRAP (BioGRID) [PMID 24623722]; AHCTF1 (IntAct/BioGRID) [PMID 22412018, 24927568, 29568061, 32344865, 34079125].
LMNA interacts with AHCY (IntAct/BioGRID) [PMID 28877994, 35831314]; AHSA1 (HPRD) [PMID 16248985]; AIG1 (BioGRID) [PMID 24623722]; AIMP2 (IntAct) [PMID 21285945]; AKAP1 (BioGRID) [PMID 34079125]; AKAP8L (IntAct/BioGRID) [PMID 29568061]; AKR1B1 (BioGRID) [PMID 35271311]; AKTIP (BioGRID) [PMID 27512140]; ALB (HPRD) [PMID 16212417]; ALDH16A1 (BioGRID) [PMID 32344865]; ALDH2 (BioGRID) [PMID 32344865]; ALDH3A2 (IntAct/BioGRID) [PMID 22412018, 29568061, 34079125]; ALG3 (BioGRID) [PMID 24623722]; ALG5 (BioGRID) [PMID 32344865]; ALG8 (BioGRID) [PMID 24623722]; ALKBH5 (IntAct/BioGRID) [PMID 29568061, 34079125]; ALOX12 (BIND/IntAct/BioGRID/HPRD) [PMID 10727209]; ALOX12B (HPRD) [PMID 10727209]; ALX3 (BioGRID) [PMID 33961781]; ALYREF (BioGRID) [PMID 25948554, 32344865]; ANKRA2 (IntAct/BioGRID) [PMID 25752541]; ANKRD20A5P (BioGRID) [PMID 24623722]; ANLN (BioGRID) [PMID 22412018, 31586073, 34079125]; ANP32B (HPRD) [PMID 16212417]; ANP32E (IntAct/BioGRID) [PMID 29568061].
LMNA interacts with ANXA6 (BioGRID) [PMID 24623722, 32344865]; ANXA8 (BioGRID) [PMID 32344865]; ANXA8L1 (BioGRID) [PMID 32344865]; AOC3 (BioGRID) [PMID 24623722]; AP3M1 (BioGRID) [PMID 32344865]; APOA2 (BioGRID) [PMID 24623722]; APOD (BioGRID) [PMID 24623722]; APOL2 (BioGRID) [PMID 24623722]; APRT (BioGRID) [PMID 34079125]; AQP1 (BioGRID) [PMID 24623722]; AQP10 (BioGRID) [PMID 24623722]; AQP3 (BioGRID) [PMID 24623722]; ARF5 (BioGRID) [PMID 35271311]; ARHGAP24 (BioGRID) [PMID 32203420, 36168627]; ARHGAP44 (BioGRID) [PMID 32203420]; ARHGDIA (BioGRID) [PMID 35271311]; ARHGEF16 (BioGRID) [PMID 24623722]; ARHGEF5 (BioGRID) [PMID 32203420]; ARID3A (IntAct/BioGRID) [PMID 29568061]; ARID3B (IntAct/BioGRID) [PMID 29568061]; ARL6IP1 (BioGRID) [PMID 24623722]; ARL6IP5 (BioGRID) [PMID 32344865]; ARPIN (BioGRID) [PMID 22412018]; ASB9 (IntAct) [PMID 32814053]; ASGR1 (BioGRID) [PMID 24623722].
LMNA interacts with ATF1 (BioGRID) [PMID 22412018, 25192599, 25948554]; ATG5 (BioGRID) [PMID 33024031]; ATL1 (IntAct) [PMID 32814053]; ATM (BioGRID) [PMID 30419336]; ATP13A1 (BioGRID) [PMID 32344865]; ATP2C2 (IntAct/BioGRID) [PMID 30021884]; ATP6AP1 (BioGRID) [PMID 32344865]; ATP6AP2 (IntAct/BioGRID) [PMID 29568061, 34079125]; ATP6V0C (BioGRID) [PMID 24623722]; ATRIP (BioGRID) [PMID 30419336]; AUP1 (BioGRID) [PMID 32344865]; AURKB (BioGRID) [PMID 31586073]; B3GAT3 (BioGRID) [PMID 24623722]; B4GALT1 (BioGRID) [PMID 32344865]; BAG6 (IntAct) [PMID 32814053]; BAHD1 (IntAct) [PMID 32814053]; BANF1 (IntAct/BioGRID) [PMID 19759913, 25948554, 29568061, 35271311]; BAZ1B (BioGRID) [PMID 22412018, 32344865]; BAZ2A (BioGRID) [PMID 34079125]; BBX (BioGRID) [PMID 34079125]; BCCIP (IntAct/BioGRID) [PMID 29568061, 32344865]; BCL2L2 (BioGRID) [PMID 24623722]; BCL2L2-PABPN1 (BioGRID) [PMID 24623722]; BDKRB2 (IntAct) [PMID 24211782]; BET1 (BioGRID) [PMID 32344865].
LMNA interacts with BGLT3 (BioGRID) [PMID 32347575]; BIRC3 (BioGRID) [PMID 30948266]; BMI1 (IntAct/BioGRID) [PMID 26468281, 34316702]; BMS1 (BioGRID) [PMID 32344865]; BNIP1 (BioGRID) [PMID 32344865]; BNIP2 (BioGRID) [PMID 24623722]; BNIP3 (BioGRID) [PMID 24623722]; BNIP3L (IntAct/BioGRID) [PMID 10381623, 24623722]; BRCA1 (IntAct/BioGRID) [PMID 22193777, 26831064]; BRCA2 (IntAct/BioGRID) [PMID 22193777, 30419336]; BRD3 (BioGRID) [PMID 30554943]; BRD4 (BioGRID) [PMID 30419336, 31239290]; BRD7 (BioGRID) [PMID 30419336]; BRF1 (BioGRID) [PMID 35271311]; BRICD5 (BioGRID) [PMID 24623722]; BRIP1 (BioGRID) [PMID 22412018, 34079125]; BRPF3 (IntAct) [PMID 32814053]; BTF3 (BioGRID) [PMID 33644029]; BTN2A2 (BioGRID) [PMID 24623722]; BUD31 (BioGRID) [PMID 34079125]; BYSL (BioGRID) [PMID 24623722]; C11orf24 (BioGRID) [PMID 24623722]; C17orf49 (BioGRID) [PMID 20850016]; C1QBP (IntAct/BioGRID/HPRD) [PMID 16212417, 29568061, 35831314]; C1QTNF1 (BioGRID) [PMID 24623722].
LMNA interacts with C1orf52 (IntAct/BioGRID) [PMID 29568061, 34079125]; C20orf141 (BioGRID) [PMID 24623722]; C3orf52 (BioGRID) [PMID 24623722]; C4orf3 (BioGRID) [PMID 24623722]; C5 (BioGRID) [PMID 24623722]; C9orf78 (IntAct/BioGRID) [PMID 22412018, 29568061, 34079125]; CA5A (BioGRID) [PMID 26490262]; CACNG1 (BioGRID) [PMID 24623722]; CACTIN (IntAct/BioGRID) [PMID 29568061, 34079125]; CALR (BioGRID) [PMID 35271311]; CAMLG (BioGRID) [PMID 32344865, 34079125]; CAPN10 (IntAct) [PMID 32814053]; CARM1 (BioGRID) [PMID 32344865]; CASP1 (HPRD) [PMID 8978814]; CASP6 (HPRD) [PMID 8978814]; CAV1 (BioGRID) [PMID 32344865]; CBL (IntAct/BioGRID) [PMID 30021884]; CBX4 (BioGRID) [PMID 30419336]; CC2D2A (IntAct/BioGRID) [PMID 26638075]; CCDC120 (BioGRID) [PMID 24623722]; CCDC47 (IntAct/BioGRID) [PMID 22412018, 29568061, 34079125]; CCDC8 (BioGRID) [PMID 24711643]; CCND1 (BioGRID) [PMID 21654808]; CCNG1 (BioGRID) [PMID 24623722]; CCP110 (IntAct) [PMID 35709258].
LMNA interacts with CD2AP (BioGRID) [PMID 22412018]; CD2BP2 (BioGRID) [PMID 25948554]; CD52 (BioGRID) [PMID 24623722]; CD72 (BioGRID) [PMID 24623722]; CD81 (BioGRID) [PMID 24623722]; CDC5L (IntAct/BioGRID) [PMID 20467437, 25948554]; CDCA2 (BioGRID) [PMID 34079125]; CDCA5 (BioGRID) [PMID 31010829]; CDCA7L (IntAct) [PMID 32814053]; CDH1 (IntAct/BioGRID/HPRD) [PMID 16212417]; CDK1 (HPRD) [PMID 7925482]; CDK11A (BioGRID) [PMID 35271311]; CDK16 (BioGRID) [PMID 22412018]; CDK2 (BioGRID) [PMID 21319273]; CDK5RAP2 (BioGRID) [PMID 29162697]; CDKAL1 (BioGRID) [PMID 22412018, 32344865, 34079125]; CDKN2A (IntAct/BioGRID) [PMID 29568061]; CDS2 (BioGRID) [PMID 24623722]; CDV3 (BioGRID) [PMID 35271311]; CENPP (BioGRID) [PMID 24623722]; CERS2 (BioGRID) [PMID 32344865]; CETN3 (BioGRID) [PMID 24623722]; CFDP1 (IntAct/BioGRID) [PMID 29568061, 34079125]; CFHR5 (BioGRID) [PMID 24623722]; CFL1 (BioGRID) [PMID 35271311].
LMNA interacts with CFTR (IntAct/BioGRID) [PMID 17110338, 26618866, 29924966, 31324722, 36012204]; CHCHD2 (IntAct/BioGRID) [PMID 29568061]; CHD3 (BioGRID) [PMID 28977666, 30419336]; CHD8 (BioGRID) [PMID 22412018, 30419336]; CHMP4B (IntAct/BioGRID) [PMID 29568061, 31586073]; CHMP4C (BioGRID) [PMID 31586073]; CHORDC1 (BioGRID) [PMID 35271311]; CHST1 (BioGRID) [PMID 24623722]; CIC (BioGRID) [PMID 29844126]; CIMAP1D (IntAct) [PMID 32814053]; CISD2 (BioGRID) [PMID 22412018, 34079125]; CIT (BioGRID) [PMID 31586073]; CKB (BioGRID) [PMID 35271311]; CLCA4 (BioGRID) [PMID 24623722]; CLCN7 (BioGRID) [PMID 24623722, 32344865, 34079125]; CLDN10 (BioGRID) [PMID 24623722]; CLDND2 (BioGRID) [PMID 24623722]; CLEC1A (BioGRID) [PMID 24623722]; CLEC4A (BioGRID) [PMID 24623722]; CLIC1 (BioGRID) [PMID 35271311]; CLK1 (BioGRID) [PMID 26167880]; CLN6 (BioGRID) [PMID 24623722]; CLPX (IntAct/BioGRID) [PMID 29568061]; CMAS (IntAct/BioGRID) [PMID 29568061]; CMTM3 (BioGRID) [PMID 24623722].
LMNA interacts with CMTM5 (BioGRID) [PMID 24623722]; CMTM7 (BioGRID) [PMID 24623722]; CMTR1 (IntAct/BioGRID) [PMID 29568061, 34079125]; CNDP2 (BioGRID) [PMID 35831314]; CNIH3 (BioGRID) [PMID 24623722]; CNOT4 (BioGRID) [PMID 32460013]; CNP (BioGRID) [PMID 32344865]; CNTNAP1 (BioGRID) [PMID 30792309]; COA7 (BioGRID) [PMID 35831314]; COL23A1 (IntAct/BioGRID) [PMID 30021884]; COL8A2 (BioGRID) [PMID 24623722]; COLEC10 (HPRD) [PMID 16236267]; COLGALT1 (BioGRID) [PMID 35831314]; COMMD1 (BioGRID) [PMID 31257505]; COPE (BioGRID) [PMID 27684187]; COPS2 (BioGRID) [PMID 35271311]; COPS3 (IntAct/BioGRID) [PMID 32344865, 32814053]; COX14 (BioGRID) [PMID 24623722]; CPSF6 (BioGRID) [PMID 22412018]; CREB3 (BioGRID) [PMID 24623722]; CRK (BioGRID) [PMID 22412018]; CRKL (BioGRID) [PMID 22412018]; CRNKL1 (IntAct/BioGRID) [PMID 29568061]; CRY2 (BioGRID) [PMID 24623722]; CSGALNACT2 (BioGRID) [PMID 24623722].
LMNA interacts with CSNK1A1 (BioGRID) [PMID 32344865]; CSNK2A1 (BioGRID) [PMID 25948554]; CSNK2A2 (BioGRID) [PMID 35271311]; CTCF (BioGRID/HPRD) [PMID 14759373, 35831314]; CTNNA1 (HPRD) [PMID 16212417]; CTNNB1 (BioGRID/HPRD) [PMID 15355978, 16212417, 27684187]; CTR9 (IntAct/BioGRID) [PMID 29568061]; CTSA (BioGRID) [PMID 24623722]; CTTN (IntAct/BioGRID) [PMID 22412018, 28877994]; CUL1 (BioGRID) [PMID 32344865]; CUL3 (IntAct/BioGRID) [PMID 29568061, 35563538]; CUL4A (BioGRID) [PMID 30419336]; CUL7 (BioGRID) [PMID 24711643]; CWC27 (IntAct/BioGRID) [PMID 29568061, 34079125]; CWF19L1 (IntAct/BioGRID) [PMID 29568061]; CWF19L2 (BioGRID) [PMID 24623722]; CXCL14 (BioGRID) [PMID 24623722]; CXCL16 (BioGRID) [PMID 24623722]; CYB561 (BioGRID) [PMID 24623722]; CYB561D2 (BioGRID) [PMID 24623722]; CYB5A (BioGRID) [PMID 32344865]; CYB5B (BioGRID) [PMID 24623722]; CYBC1 (BioGRID) [PMID 24623722]; CYBRD1 (BioGRID) [PMID 24623722]; CYLD (IntAct/BioGRID) [PMID 27591049, 29568061].
LMNA interacts with DBNDD2 (BioGRID) [PMID 24623722]; DDRGK1 (BioGRID) [PMID 34079125]; DDX18 (BioGRID) [PMID 25948554]; DDX21 (BioGRID) [PMID 25948554]; DDX23 (BioGRID) [PMID 25948554]; DDX24 (BioGRID) [PMID 24623722]; DDX39B (BioGRID) [PMID 27684187, 32989256, 35973989]; DDX3X (BioGRID) [PMID 22412018, 25948554]; DDX42 (BioGRID) [PMID 22412018]; DDX43 (BioGRID) [PMID 24623722]; DDX46 (BioGRID) [PMID 22412018]; DDX5 (BioGRID) [PMID 25948554]; DDX54 (IntAct/BioGRID) [PMID 29568061]; DEFB127 (BioGRID) [PMID 24623722]; DEGS1 (BioGRID) [PMID 32344865]; DEK (BioGRID) [PMID 32344865, 34079125]; DERL1 (BioGRID) [PMID 24623722]; DERL2 (BioGRID) [PMID 24623722]; DHCR24 (BioGRID) [PMID 32344865]; DHRS7 (BioGRID) [PMID 32344865]; DHX15 (BioGRID) [PMID 25948554]; DHX16 (IntAct/BioGRID) [PMID 29568061]; DHX30 (IntAct/BioGRID) [PMID 29568061]; DHX35 (IntAct/BioGRID) [PMID 29568061]; DHX38 (IntAct/BioGRID) [PMID 29568061, 34079125].
LMNA interacts with DHX40 (IntAct/BioGRID) [PMID 29568061]; DIAPH1 (BioGRID) [PMID 35831314]; DIS3 (BioGRID) [PMID 32344865]; DISC1 (IntAct/BioGRID) [PMID 29961565]; DKC1 (BioGRID) [PMID 25948554]; DLST (IntAct/BioGRID) [PMID 29128334]; DNAAF5 (BioGRID) [PMID 32344865]; DNAJB1 (BioGRID) [PMID 30419336]; DNAJB12 (BioGRID) [PMID 32344865]; DNAJC1 (BioGRID) [PMID 22412018, 33957083]; DNAJC10 (BioGRID) [PMID 32344865]; DNAJC25 (BioGRID) [PMID 33957083]; DNAJC3 (BioGRID) [PMID 35831314]; DNAJC30 (BioGRID) [PMID 24623722]; DNAJC8 (IntAct/BioGRID) [PMID 29568061, 35271311]; DNTTIP2 (BioGRID) [PMID 34079125]; DPF3 (BioGRID) [PMID 35945219]; DPY30 (IntAct/BioGRID) [PMID 29568061]; DTX2 (BioGRID) [PMID 32344865]; DUS3L (BioGRID) [PMID 24623722]; DUSP13A (BioGRID) [PMID 24623722, 25416956, 32296183]; DUSP13B (IntAct/BioGRID) [PMID 24623722, 25416956, 31515488, 32296183]; DUX4 (IntAct/BioGRID) [PMID 26816005]; DYNLT1 (BioGRID) [PMID 26344197]; E2F3 (IntAct) [PMID 22157815].
LMNA interacts with EARS2 (BioGRID) [PMID 32344865]; ECT2 (BioGRID) [PMID 31586073]; EDDM3B (BioGRID) [PMID 24623722]; EDF1 (IntAct/BioGRID) [PMID 29568061]; EED (BioGRID) [PMID 24457600]; EEF1D (BioGRID) [PMID 22863883, 35271311]; EFL1 (BioGRID) [PMID 35831314]; EFTUD2 (BioGRID) [PMID 25948554]; EGF (BioGRID/HPRD) [PMID 16248985]; EGFR (IntAct/BioGRID) [PMID 24780295, 26320552]; EHMT2 (BioGRID) [PMID 30419336]; EIF2AK2 (BioGRID) [PMID 12882984]; EIF3G (BioGRID) [PMID 24623722]; EIF4ENIF1 (BioGRID) [PMID 34133714]; EIF5 (BioGRID) [PMID 22412018]; EIF5A (BioGRID) [PMID 24981860]; ELAVL1 (BioGRID) [PMID 25948554]; ELF2 (IntAct/BioGRID) [PMID 29568061]; ELOA (BioGRID) [PMID 24623722]; ELOVL5 (BioGRID) [PMID 34079125]; EMC1 (IntAct/BioGRID) [PMID 29568061, 32344865]; EMC2 (IntAct/BioGRID) [PMID 29568061]; EMC8 (BioGRID) [PMID 34079125]; EMD (IntAct/DIP/BioGRID/HPRD) [PMID 10673356, 11173535, 11313760, 11587540, 12670476, 12755701 and 11 more]; ENG (IntAct) [PMID 31540324].
LMNA interacts with ENO1 (BioGRID) [PMID 22658674]; ENTPD3 (BioGRID) [PMID 24623722]; ERG28 (BioGRID) [PMID 24623722]; ERMP1 (BioGRID) [PMID 32344865]; ERP29 (BioGRID) [PMID 35271311]; ESR1 (BioGRID) [PMID 33731348]; ESS2 (BioGRID) [PMID 22412018, 34079125]; ETV6 (IntAct/BioGRID) [PMID 29568061]; EZH2 (BioGRID) [PMID 30419336, 36517590]; F2RL1 (BioGRID) [PMID 24623722, 33961781]; FA2H (BioGRID) [PMID 24623722]; FAIM (BioGRID) [PMID 24623722]; FAM118B (BioGRID) [PMID 35831314]; FAM13C (BioGRID) [PMID 33961781]; FAM161A (IntAct/BioGRID) [PMID 24623722, 32814053]; FAM169A (IntAct/BioGRID) [PMID 22412018, 29568061, 32344865, 34079125]; FAM170A (BioGRID) [PMID 33961781]; FAM221B (IntAct) [PMID 32814053]; FAM3B (IntAct) [PMID 32814053]; FAM3C (BioGRID) [PMID 24623722]; FAM50A (BioGRID) [PMID 34079125]; FAM9A (IntAct) [PMID 32814053]; FAM9B (BioGRID) [PMID 24623722]; FANCD2 (BioGRID) [PMID 31180492]; FASN (BioGRID) [PMID 22412018].
LMNA interacts with FATE1 (BioGRID) [PMID 24623722]; FAXDC2 (BioGRID) [PMID 24623722]; FBL (IntAct/BioGRID) [PMID 25948554, 29568061]; FBP1 (BioGRID) [PMID 32041737]; FBXO43 (BioGRID) [PMID 34645483]; FBXO6 (BioGRID) [PMID 22268729]; FBXO7 (BioGRID) [PMID 27503909]; FBXW7 (BioGRID) [PMID 33658012, 36159747]; FCER1A (BioGRID) [PMID 24623722]; FCER1G (BioGRID) [PMID 24623722]; FDFT1 (BioGRID) [PMID 24623722]; FEN1 (IntAct/BioGRID) [PMID 29568061]; FETUB (BioGRID) [PMID 24623722]; FGF11 (BioGRID) [PMID 28027390]; FGFR1OP2 (BioGRID) [PMID 33961781]; FHIP2B (IntAct) [PMID 34882091]; FHL1 (BioGRID) [PMID 22412018]; FLNA (BioGRID/HPRD) [PMID 16248985, 22412018]; FN1 (BioGRID) [PMID 19738201]; FOLR1 (BioGRID) [PMID 34185411]; FOS (HPRD) [PMID 16452503]; FOXK1 (BioGRID) [PMID 35831314]; FOXO1 (BioGRID) [PMID 36964488]; FUS (BioGRID) [PMID 22412018, 25192599, 25948554]; FXYD3 (BioGRID) [PMID 24623722].
LMNA interacts with FXYD6 (BioGRID) [PMID 24623722]; FYCO1 (IntAct/BioGRID) [PMID 20562859]; G3BP1 (BioGRID) [PMID 26777405]; GABARAPL1 (IntAct) [PMID 20562859]; GALNT2 (BioGRID) [PMID 24623722]; GAPDH (BioGRID) [PMID 35271311]; GAR1 (BioGRID) [PMID 25948554]; GART (BioGRID) [PMID 35831314]; GDI2 (BioGRID) [PMID 35271311]; GHITM (BioGRID) [PMID 32344865]; GIN1 (BioGRID) [PMID 24623722]; GJA1 (BioGRID) [PMID 35391932]; GJB2 (BioGRID) [PMID 24623722]; GJB5 (BioGRID) [PMID 24623722]; GLDC (BioGRID) [PMID 34244482]; GMCL2 (IntAct) [PMID 32814053]; GMPPB (BioGRID) [PMID 22863883]; GNL2 (BioGRID) [PMID 22412018]; GNL3 (IntAct/BioGRID) [PMID 29568061]; GOLT1B (BioGRID) [PMID 24623722]; GOSR1 (BioGRID) [PMID 32344865]; GOSR2 (BioGRID) [PMID 24623722]; GOT1 (BioGRID) [PMID 32344865]; GPATCH1 (BioGRID) [PMID 22412018]; GPATCH11 (BioGRID) [PMID 34079125].
LMNA interacts with GPATCH4 (BioGRID) [PMID 34079125]; GPC1 (BioGRID) [PMID 27576135, 32344865]; GPKOW (IntAct/BioGRID) [PMID 22412018, 29568061, 32344865]; GPR108 (BioGRID) [PMID 24623722]; GPR25 (BioGRID) [PMID 24623722]; GRB2 (IntAct) [PMID 12577067]; GRM2 (BioGRID) [PMID 24623722]; GRPEL1 (IntAct/BioGRID) [PMID 29568061]; GSK3B (BioGRID) [PMID 30711629, 32344865]; GSTP1 (BioGRID) [PMID 35271311]; GTF2A1 (BioGRID) [PMID 22412018]; GTF2E1 (BioGRID) [PMID 34079125]; GTF2F2 (IntAct/BioGRID) [PMID 22412018, 29568061]; GTF2I (BioGRID) [PMID 35831314]; GZMA (BioGRID) [PMID 11331782]; GZMB (BioGRID) [PMID 11331782]; H1-0 (BioGRID) [PMID 30419336]; H1-1 (BioGRID) [PMID 25948554, 35831314]; H1-2 (BioGRID) [PMID 25948554]; H1-5 (IntAct/BioGRID) [PMID 25948554, 30021884]; H2AC18 (HPRD) [PMID 14759373]; H2AC19 (HPRD) [PMID 14759373]; H2AC21 (BioGRID) [PMID 25948554]; H2AC4 (IntAct/BioGRID) [PMID 30021884, 30419336]; H2AC8 (IntAct/BioGRID) [PMID 30021884, 30419336].
LMNA interacts with H2AX (IntAct/BioGRID) [PMID 20000738, 22193777, 23658700, 25948554]; H2AZ1 (BioGRID/HPRD) [PMID 14759373, 25948554]; H2BC21 (IntAct/BioGRID) [PMID 30021884]; H2BC3 (BioGRID) [PMID 25948554]; H3C1 (BioGRID) [PMID 25948554, 26527279, 30419336]; H3C10 (BioGRID) [PMID 25948554, 26527279, 30419336]; H3C11 (BioGRID) [PMID 25948554, 26527279, 30419336]; H3C12 (BioGRID) [PMID 25948554, 26527279, 30419336]; H3C13 (IntAct) [PMID 20580717]; H3C14 (IntAct) [PMID 20580717]; H3C15 (IntAct) [PMID 20580717]; H3C2 (BioGRID) [PMID 25948554, 26527279, 30419336]; H3C3 (BioGRID) [PMID 25948554, 26527279, 30419336]; H3C4 (BioGRID) [PMID 25948554, 26527279, 30419336]; H3C6 (BioGRID) [PMID 25948554, 26527279, 30419336]; H3C7 (BioGRID) [PMID 25948554, 26527279, 30419336]; H3C8 (BioGRID) [PMID 25948554, 26527279, 30419336]; H4C1 (BioGRID) [PMID 25948554, 27248496, 30419336, 30804502]; H4C11 (BioGRID) [PMID 25948554, 27248496, 30419336, 30804502]; H4C12 (BioGRID) [PMID 25948554, 27248496, 30419336, 30804502]; H4C13 (BioGRID) [PMID 25948554, 27248496, 30419336, 30804502]; H4C14 (BioGRID) [PMID 25948554, 27248496, 30419336, 30804502]; H4C15 (BioGRID) [PMID 25948554, 27248496, 30419336, 30804502]; H4C16 (BioGRID) [PMID 25948554, 27248496, 30419336, 30804502]; H4C2 (BioGRID) [PMID 25948554, 27248496, 30419336, 30804502].
LMNA interacts with H4C3 (BioGRID) [PMID 25948554, 27248496, 30419336, 30804502]; H4C4 (BioGRID) [PMID 25948554, 27248496, 30419336, 30804502]; H4C5 (BioGRID) [PMID 25948554, 27248496, 30419336, 30804502]; H4C6 (BioGRID) [PMID 25948554, 27248496, 30419336, 30804502]; H4C7 (BioGRID) [PMID 22412018]; H4C8 (BioGRID) [PMID 25948554, 27248496, 30419336, 30804502]; H4C9 (BioGRID) [PMID 25948554, 27248496, 30419336, 30804502]; HACD1 (BioGRID) [PMID 24623722]; HAGH (IntAct/BioGRID) [PMID 29568061]; HCFC1 (BioGRID) [PMID 22412018]; HCK (BioGRID) [PMID 24623722]; HDAC2 (BioGRID) [PMID 30737378, 32698523]; HDAC6 (BioGRID) [PMID 30419336, 35676659]; HDGF (IntAct/BioGRID) [PMID 29568061]; HDGFL2 (IntAct/BioGRID) [PMID 29568061]; HECW2 (BioGRID) [PMID 29753763]; HELLS (BioGRID) [PMID 34079125]; HERC2 (IntAct/BioGRID) [PMID 25476789, 29426014]; HES1 (BioGRID) [PMID 30419336]; HEXIM1 (IntAct/BioGRID) [PMID 24981860]; HLTF (BioGRID) [PMID 34079125]; HMBOX1 (IntAct/BioGRID) [PMID 29568061]; HMGB1 (BioGRID) [PMID 30419336]; HMGB3 (IntAct/BioGRID) [PMID 29568061]; HMOX1 (BioGRID) [PMID 24623722].
LMNA interacts with HMOX2 (BioGRID) [PMID 24623722, 34079125]; HNRNPA0 (BioGRID) [PMID 22412018]; HNRNPA1 (BioGRID) [PMID 22412018, 25324306]; HNRNPA1L2 (BioGRID) [PMID 25948554]; HNRNPA2B1 (BioGRID) [PMID 22412018, 25948554]; HNRNPA3 (BioGRID) [PMID 25948554, 35831314]; HNRNPC (BioGRID) [PMID 25948554]; HNRNPH1 (BioGRID) [PMID 25948554, 26760575]; HNRNPK (BioGRID) [PMID 25948554]; HNRNPL (BioGRID) [PMID 25948554]; HNRNPM (BioGRID) [PMID 22939629, 25948554, 35831314]; HNRNPR (BioGRID) [PMID 22412018, 25948554]; HNRNPU (BioGRID) [PMID 25948554, 35831314]; HOOK2 (IntAct) [PMID 34882091]; HP1BP3 (BioGRID) [PMID 22412018]; HSD17B11 (BioGRID) [PMID 34079125]; HSF1 (IntAct) [PMID 25425574]; HSP90AA1 (HPRD) [PMID 16212417]; HSP90AB2P (BioGRID) [PMID 32344865]; HSPA1A (HPRD) [PMID 16212417]; HSPA1B (HPRD) [PMID 16212417]; HSPA5 (HPRD) [PMID 16212417]; HSPA9 (HPRD) [PMID 16212417]; HSPD1 (BioGRID/HPRD) [PMID 16212417, 35271311]; HVCN1 (BioGRID) [PMID 33961781].
LMNA interacts with IFFO1 (IntAct/BioGRID) [PMID 24623722, 31548606]; IFI27 (IntAct) [PMID 22427340]; IFIT2 (BioGRID) [PMID 24623722]; IGFBP5 (BioGRID) [PMID 24623722]; IK (IntAct) [PMID 32814053]; IL16 (IntAct) [PMID 32814053]; ILDR2 (BioGRID) [PMID 27353377]; ILF2 (BioGRID) [PMID 25948554]; ILF3 (BioGRID) [PMID 25948554]; ILK (IntAct/BioGRID) [PMID 25852190]; ILKAP (BioGRID) [PMID 32344865]; INCENP (BioGRID) [PMID 34079125]; ING1 (BioGRID) [PMID 18836436]; INKA1 (IntAct) [PMID 32814053]; INSIG2 (BioGRID) [PMID 24623722]; IPO9 (BioGRID) [PMID 30419336]; IQUB (IntAct) [PMID 32814053]; IRAK1 (IntAct/BioGRID) [PMID 25852190]; ISG15 (BioGRID) [PMID 16009940, 33024031]; ITGA4 (BioGRID) [PMID 22623428]; ITGAM (BioGRID) [PMID 24623722]; ITGB1 (IntAct/BioGRID) [PMID 29568061, 34079125]; ITM2B (BioGRID) [PMID 24623722]; ITPRIP (BioGRID) [PMID 32344865]; IZUMO2 (BioGRID) [PMID 24623722].
LMNA interacts with JAGN1 (BioGRID) [PMID 24623722]; JPT2 (BioGRID) [PMID 22412018]; JUN (IntAct) [PMID 25609649]; JUND (BioGRID) [PMID 30419336]; KASH5 (BioGRID) [PMID 24623722]; KAT2B (BioGRID) [PMID 32698523]; KAT5 (IntAct/BioGRID/HPRD) [PMID 16169070]; KATNAL2 (IntAct) [PMID 26929214]; KBTBD6 (IntAct/BioGRID) [PMID 29568061, 34079125]; KCNK1 (BioGRID) [PMID 24623722]; KCNK13 (BioGRID) [PMID 24623722]; KCTD10 (BioGRID) [PMID 31280863]; KCTD12 (BioGRID) [PMID 22863883]; KDM2A (BioGRID) [PMID 34079125]; KIAA1143 (IntAct/BioGRID) [PMID 29568061, 34079125]; KIF12 (BioGRID) [PMID 24623722]; KIF14 (BioGRID) [PMID 31586073]; KIF20A (BioGRID) [PMID 31586073]; KIF23 (BioGRID) [PMID 31586073]; KIF5A (IntAct/BioGRID) [PMID 30021884]; KLF6 (IntAct) [PMID 32814053]; KNDC1 (IntAct/BioGRID) [PMID 30021884]; KNOP1 (BioGRID) [PMID 34079125]; KPNA1 (IntAct/BioGRID/HPRD) [PMID 14759373, 24623722, 29568061, 35831314]; KPNA2 (IntAct/BioGRID) [PMID 29568061].
LMNA interacts with KPNA3 (IntAct/BioGRID/HPRD) [PMID 14759373, 24623722, 29568061, 35831314]; KPNA4 (IntAct/BioGRID) [PMID 24623722, 29568061]; KPNA5 (IntAct/BioGRID) [PMID 29568061]; KPNA6 (IntAct/BioGRID) [PMID 22863883, 24623722, 28514442, 29568061, 32344865, 35271311]; KPNB1 (IntAct/BioGRID) [PMID 29568061]; KREMEN2 (IntAct/BioGRID) [PMID 30021884]; KRT1 (HPRD) [PMID 16212417]; KRT18 (HPRD) [PMID 16212417]; KRT37 (BioGRID) [PMID 33961781]; KRT38 (BioGRID) [PMID 33961781]; KRT6A (BioGRID) [PMID 24623722]; KRT8 (HPRD) [PMID 16212417]; KRT9 (HPRD) [PMID 16212417]; KRTAP10-3 (BioGRID) [PMID 25416956]; KRTAP10-7 (IntAct/BioGRID) [PMID 25416956]; KYAT3 (BioGRID) [PMID 32344865]; LACC1 (IntAct) [PMID 27478939]; LAMB1 (BioGRID) [PMID 24623722]; LANCL1 (IntAct/BioGRID) [PMID 29568061]; LAT (BioGRID) [PMID 24623722]; LATS1 (BioGRID) [PMID 35941108]; LATS2 (IntAct) [PMID 21952048]; LBR (IntAct/BioGRID) [PMID 22412018, 25948554, 29568061, 32344865, 34079125]; LCLAT1 (BioGRID) [PMID 32344865]; LCP2 (BioGRID) [PMID 24623722].
LMNA interacts with LEMD2 (IntAct/BioGRID) [PMID 16339967, 29568061, 32344865]; LEMD3 (IntAct/BioGRID) [PMID 22412018, 24927568, 29568061, 32344865, 34079125]; LEPROTL1 (BioGRID) [PMID 24623722]; LHFPL5 (BioGRID) [PMID 24623722]; LHX9 (BioGRID) [PMID 30419336]; LIG3 (IntAct/BioGRID) [PMID 29568061]; LIMK2 (IntAct/BioGRID) [PMID 25852190]; LIMS2 (BioGRID) [PMID 24623722]; LINC01587 (BioGRID) [PMID 24623722]; LMAN1 (IntAct/BioGRID) [PMID 29568061, 34079125]; LMBR1 (BioGRID) [PMID 24623722]; LMNB1 (BIND/IntAct/DIP/BioGRID/HPRD) [PMID 7628545, 11792809, 19727227, 21346760, 21988832, 22412018 and 15 more]; LMNB2 (IntAct/DIP/BioGRID) [PMID 21346760, 22412018, 24623722, 24981860, 26186194, 26524528 and 6 more]; LONP1 (BioGRID) [PMID 32344865]; LPAR3 (BioGRID) [PMID 24623722]; LRP10 (BioGRID) [PMID 24623722]; LRRC59 (BioGRID) [PMID 22412018, 34079125]; LRRK2 (IntAct) [PMID 23075850]; LRWD1 (BioGRID) [PMID 34079125]; LSG1 (IntAct/BioGRID) [PMID 29568061, 32344865, 34079125]; LUC7L3 (BioGRID) [PMID 25948554]; LVRN (BioGRID) [PMID 24623722]; MACROH2A1 (BioGRID) [PMID 22412018, 25948554]; MAD1L1 (BioGRID) [PMID 35831314]; MAGT1 (BioGRID) [PMID 32344865, 34079125].
LMNA interacts with MAL (BioGRID) [PMID 24623722]; MALL (BioGRID) [PMID 24623722]; MAP1B (BioGRID) [PMID 35271311]; MAP1LC3B (DIP) [PMID 26524528]; MAP2K6 (BioGRID) [PMID 32344865]; MAPRE2 (BioGRID) [PMID 24623722]; MAPT (IntAct) [PMID 35063084]; MARCKSL1 (BioGRID) [PMID 35271311]; MARF1 (BioGRID) [PMID 35271311]; MARVELD1 (BioGRID) [PMID 24623722]; MAST3 (IntAct/BioGRID) [PMID 25852190]; MASTL (BioGRID) [PMID 22412018, 34079125]; MATR3 (BioGRID) [PMID 25948554]; MAU2 (BioGRID) [PMID 31010829]; MCM2 (BioGRID) [PMID 25963833, 35831314]; MCM3AP (BioGRID) [PMID 22412018, 24927568, 32344865, 34079125]; MCM4 (BioGRID) [PMID 35831314]; MCM5 (BioGRID) [PMID 24623722, 25963833]; MCM6 (BioGRID) [PMID 32344865, 35831314]; MCM7 (IntAct) [PMID 23764002]; MDC1 (BioGRID) [PMID 22412018, 30179224, 30419336]; MDH1 (BioGRID) [PMID 35271311]; MECOM (BioGRID) [PMID 23858473]; MECP2 (BioGRID) [PMID 34079125]; MED19 (IntAct) [PMID 15175163].
LMNA interacts with MEOX1 (BioGRID) [PMID 24623722]; MEPCE (IntAct/BioGRID) [PMID 29568061]; METTL13 (BioGRID) [PMID 32344865]; METTL14 (IntAct/BioGRID) [PMID 29507755]; METTL3 (IntAct/BioGRID) [PMID 29507755]; MFAP1 (IntAct/BioGRID) [PMID 24623722, 29568061]; MFSD5 (BioGRID) [PMID 24623722]; MGLL (BioGRID) [PMID 24623722]; MGST3 (BioGRID) [PMID 24623722]; MIP (BioGRID) [PMID 24623722]; MKI67 (IntAct/BioGRID) [PMID 22412018, 29568061]; MLIP (IntAct/BioGRID) [PMID 21498514]; MMD2 (BioGRID) [PMID 24623722]; MME (IntAct/BioGRID) [PMID 17342744]; MMGT1 (BioGRID) [PMID 32344865, 34079125]; MOGS (BioGRID) [PMID 32344865]; MORF4L1 (IntAct/BioGRID) [PMID 17573780, 22193777, 24623722]; MORF4L2 (BioGRID) [PMID 17573780]; MOSPD2 (IntAct) [PMID 29858488]; MOV10 (BioGRID) [PMID 22658674]; MRE11 (BioGRID) [PMID 22412018]; MRGBP (BioGRID) [PMID 17573780]; MRPL54 (BioGRID) [PMID 35831314]; MRPS2 (BioGRID) [PMID 32344865]; MRPS26 (BioGRID/HPRD) [PMID 16248985].
LMNA interacts with MS4A1 (BioGRID) [PMID 24623722]; MSH2 (BioGRID) [PMID 32344865]; MTDH (IntAct/BioGRID) [PMID 22412018, 29568061]; MTHFD2 (BioGRID) [PMID 24623722]; MTX1 (BioGRID) [PMID 32344865]; MUTYH (BioGRID) [PMID 24623722]; MYADM (BioGRID) [PMID 24623722]; MYBBP1A (BioGRID) [PMID 25948554]; MYC (IntAct/BioGRID) [PMID 17314511, 21150319, 29467282, 35013218, 36424410]; MYCN (BioGRID) [PMID 35013218]; MYO1C (BioGRID) [PMID 25948554]; MYSM1 (IntAct/BioGRID) [PMID 29568061]; NAB2 (BioGRID) [PMID 24623722]; NAGK (BioGRID) [PMID 32344865]; NALCN (BioGRID) [PMID 24623722]; NAPA (IntAct/BioGRID) [PMID 28877994, 32344865]; NAPG (IntAct) [PMID 28877994]; NARF (BioGRID/HPRD) [PMID 10514485]; NASP (BioGRID) [PMID 35271311]; NAT8 (BioGRID) [PMID 24623722]; NBN (BioGRID) [PMID 30419336]; NCBP1 (IntAct) [PMID 32960270]; NCL (BioGRID) [PMID 22412018, 22863883, 25948554]; NCOR2 (BioGRID) [PMID 30419336]; NDC1 (BioGRID) [PMID 32344865, 34079125].
LMNA interacts with NDUFB4 (BioGRID) [PMID 32344865]; NEBL (IntAct) [PMID 32814053]; NELFE (BioGRID) [PMID 22412018]; NEU1 (BioGRID) [PMID 24623722]; NFATC2IP (BioGRID) [PMID 34079125]; NFE2L2 (BioGRID) [PMID 31687081]; NFIA (IntAct/BioGRID) [PMID 29568061]; NFIC (IntAct/BioGRID) [PMID 29568061, 35831314]; NFX1 (IntAct) [PMID 32814053]; NHP2 (BioGRID) [PMID 25948554]; NINJ2 (BioGRID) [PMID 24623722]; NINL (BioGRID) [PMID 26485645]; NIPAL3 (BioGRID) [PMID 24623722]; NIPBL (BioGRID) [PMID 31010829]; NIPSNAP2 (HPRD) [PMID 16212417]; NKG7 (BioGRID) [PMID 24623722]; NKX2-1 (BioGRID) [PMID 28192407]; NMI (BioGRID) [PMID 35831314]; NMRAL1 (BioGRID) [PMID 31796584]; NOC4L (BioGRID) [PMID 32344865]; NOD1 (IntAct) [PMID 32814053]; NOD2 (BioGRID) [PMID 27812135]; NOL6 (IntAct/BioGRID) [PMID 29568061]; NONO (BioGRID) [PMID 22412018, 22939629, 25948554]; NOP2 (BioGRID) [PMID 25948554].
LMNA interacts with NOP56 (BioGRID) [PMID 25948554]; NOP58 (BioGRID) [PMID 25948554]; NOSIP (IntAct/BioGRID) [PMID 29568061, 34079125]; NOXO1 (BioGRID) [PMID 33961781]; NPC1 (BioGRID) [PMID 32344865]; NPLOC4 (BioGRID) [PMID 22412018]; NPM1 (BioGRID/HPRD) [PMID 14759373, 25948554, 35831314]; NR1H3 (IntAct) [PMID 32814053]; NR2C2 (BioGRID) [PMID 30463901]; NSD1 (BioGRID) [PMID 34079125]; NSD2 (BioGRID) [PMID 34079125]; NSD3 (IntAct/BioGRID) [PMID 32814053, 34079125]; NSMF (IntAct) [PMID 32814053]; NSUN2 (BioGRID) [PMID 35831314]; NTAQ1 (BioGRID) [PMID 24623722]; NTRK1 (BioGRID) [PMID 25921289]; NUDCD2 (BioGRID) [PMID 32665550]; NUDT21 (BioGRID) [PMID 24981860]; NUMA1 (BioGRID) [PMID 22412018]; NUP107 (IntAct/BioGRID) [PMID 29568061, 34079125]; NUP133 (IntAct/BioGRID) [PMID 22412018, 24927568, 29568061, 32344865, 34079125]; NUP153 (IntAct/BioGRID) [PMID 20561986, 22412018, 24927568, 29568061, 32344865, 34079125]; NUP155 (IntAct/BioGRID) [PMID 22412018, 24927568, 29568061, 30488537, 32344865, 34079125]; NUP160 (IntAct/BioGRID) [PMID 29568061]; NUP214 (BioGRID) [PMID 22412018].